GO term: glycogen catabolic process
Species: Drosophila melanogaster
Database: Gene Ontology annotations
Description: The chemical reactions and pathways resulting in the breakdown of glycogen, a polydisperse, highly branched glucan composed of chains of D-glucose residues.
Identifier: GO:0005980
Synonyms: glycogen breakdown; glycogen catabolism; glycogen degradation; glycogenolysis
Parent terms: is a glycogen metabolic process; is a glucan catabolic process
Child terms with annotated genes: glycophagy (13)
Aspect: biological process
Evidence codes: IBA biological aspect of ancestor; IEA electronic annotation; IMP mutant phenotype; NAS non-traceable author statement

Genes annotated directly (3):
- CG9485 (uncharacterized protein): involved in, NAS (part of glycogen catabolic process) PMID:30918052; IEA; IBA
- Glyp (Glycogen phosphorylase): involved in, IMP PMID:10092506; IMP PMID:17159148; IMP PMID:24265594; IMP PMID:30918052; 1 more
- Pgm1 (Phosphoglucose mutase 1): involved in, IMP PMID:17159148

Further genes annotated to more specific terms (13):
- Atg1 (Autophagy-related 1)
- Atg10 (Autophagy-related 10)
- Atg12 (Autophagy-related 12)
- Atg16 (Autophagy-related 16)
- Atg17 (Autophagy-related 17)
- Atg18a (Autophagy-related 18a)
- Atg18b (Autophagy-related 18b)
- Atg2 (Autophagy-related 2)
- Atg3 (Autophagy-related 3)
- Atg5 (Autophagy-related 5)
- Atg6 (Autophagy-related 6)
- Atg9 (Autophagy-related 9)
- CG11975 (uncharacterized protein)
